# B3GNT1

Organism: Homo sapiens
Source: Enrichr library BioPlex 2017
Set type: proteins that physically interact with the named protein or belong to its complex
Resource: http://bioplex.hms.harvard.edu/

Genes (42):
- EIF2AK3 (eukaryotic translation initiation factor 2 alpha kinase 3)
- LARGE2 (LARGE xylosyl- and glucuronyltransferase 2)
- SLC7A3 (solute carrier family 7 member 3)
- GPRC5C (G protein-coupled receptor class C group 5 member C)
- BSCL2 (BSCL2 lipid droplet biogenesis associated, seipin)
- RNF167 (ring finger protein 167)
- CXCR4 (C-X-C motif chemokine receptor 4)
- SUSD1 (sushi domain containing 1)
- TMEM39A (transmembrane protein 39A)
- B4GALT7 (beta-1,4-galactosyltransferase 7)
- ADCY6 (adenylate cyclase 6)
- NDUFAF1 (NADH:ubiquinone oxidoreductase complex assembly factor 1)
- LEMD2 (LEM domain nuclear envelope protein 2)
- TMEM192 (transmembrane protein 192)
- ATP8B2 (ATPase phospholipid transporting 8B2)
- UGT8 (UDP glycosyltransferase 8)
- DIPK1A (divergent protein kinase domain 1A)
- FKTN (fukutin)
- CHST10 (carbohydrate sulfotransferase 10)
- SEC62 (SEC62 preprotein translocation factor)
- POMT1 (protein O-mannosyltransferase 1)
- ATP9A (ATPase phospholipid transporting 9A)
- ADGRL1 (adhesion G protein-coupled receptor L1)
- GJA1 (gap junction protein alpha 1)
- MAN1A2 (mannosidase alpha class 1A member 2)
- MACO1 (macoilin 1)
- CNNM1 (cyclin and CBS domain divalent metal cation transport mediator 1)
- XPR1 (xenotropic and polytropic retrovirus receptor 1)
- PPM1L (protein phosphatase, Mg2+/Mn2+ dependent 1L)
- KIDINS220 (kinase D interacting substrate 220)
- FKRP (fukutin related protein)
- SLC47A1 (solute carrier family 47 member 1)
- TMEM39B (transmembrane protein 39B)
- HAPLN3 (hyaluronan and proteoglycan link protein 3)
- ST7 (suppression of tumorigenicity 7)
- SCAP (SREBF chaperone)
- HACD2 (3-hydroxyacyl-CoA dehydratase 2)
- ALG10 (ALG10 alpha-1,2-glucosyltransferase)
- EXT1 (exostosin glycosyltransferase 1)
- PTPN2 (protein tyrosine phosphatase non-receptor type 2)
- FAR2 (fatty acyl-CoA reductase 2)
- SNX25 (sorting nexin 25)
